# inorganic diphosphate phosphatase activity

Organism: Rattus norvegicus
Source: Gene Ontology annotations
Aspect: molecular function
Evidence codes: IBA biological aspect of ancestor; IEA electronic annotation; ISO sequence orthology; ISS sequence or structural similarity

Catalysis of the reaction: diphosphate + H2O = H+ + 2 phosphate.

Genes annotated directly (4):
- Alpl (alkaline phosphatase, biomineralization associated): enables, ISS; IEA; ISO
- Lhpp (phospholysine phosphohistidine inorganic pyrophosphate phosphatase): enables, IEA; ISS; IBA; ISO
- Ppa1 (inorganic pyrophosphatase 1): enables, IEA; ISO
- Ppa2 (inorganic pyrophosphatase 2): enables, IEA; ISO

Identifier: GO:0004427
Synonyms: inorganic diphosphatase activity
Parent terms: is a pyrophosphatase activity
